PMC7614775-EMS178742-supplement-Proteomics Table 1.pdf-45-AAK1 AAK1
Homo sapiens, Enrichr library Rummagene kinases

Study: PMC7614775
Set type: gene sets mined from supplementary tables of open-access papers
Resource: https://rummagene.com/

Genes (53):
AP2A1 AP2A2 CDCA7L CEP85 CHMP6 CTSB DBT DGKG DOCK2 FHOD1 FLNA GBP5 GEMIN4 HEATR6 HERC3 HGH1 HNRNPH2 HNRNPK HSH2D KIF1C KPNA6 LRRK2 MYH9 MYO1G NEXN
NOP56 NSF NUP153 PPOX PRKCA PRKCB PSMD5 PTPN6 QRSL1 RNF213 RPSA RPSA2 SAMM50 SCAI SF3A3 SMC1A SPTB TBC1D10A TBC1D24 TLN1 TRAF2 TRIM28 UBA7 USP9Y VCL
YWHAZ ZFR ZYX
